# C17orf49 (BPTF associated chromatin complex component 1)

Organism: Homo sapiens
Source: ChIP-Atlas target genes
Method: ChIP-seq peaks within 1 kb of the transcription start site, averaged over public experiments; at most 1,000 genes are listed

Genes ranked by mean peak score (1000):
MTRNR2L8, MTRNR2L2, NPAS4, RGPD2, RGPD1, RBBP5, RBM17, RNASEK, CDK12, ACBD4, NAGPA, MTRNR2L9, RFX7, LRPPRC, MGRN1, TADA3, ARPC4-TTLL3, ARPC4, UQCRC2, PRKCI, PDXDC1, SUMF1, RAD51AP1, CDIPT, FERRY3,
MTRNR2L10, DHX8, EED, NDUFS7, UROS, BCCIP, AP2S1, DPP9, SSBP1, FLCN, ZNF408, ARHGAP1, GATAD1, TMEM259, ILF2, CCDC124, NOL8, CENPP, CWC25, NDUFS3, KBTBD4, LUC7L2, FMC1-LUC7L2, FMC1, GET3,
TFPT, PRPF31, PPP1R13L, POLR1G, CLPB, CCT5, ATPSCKMT, ZDHHC6, VTI1A, PPEF1, KNL1, FUS, ANKRD13A, WBP2, UQCRH, LRRC41, ALG10B, DOHH, PAK1IP1, C6orf52, GATB, YJU2, UBE3B, SLC35E2B, SIRT4,
PMVK, ALG10, SUPT7L, SLC4A1AP, FEM1A, ISY1-RAB43, ISY1, SF3A3, PRCC, EIF3F, NR6A1, PSIP1, PTDSS1, MTERF3, ABCA3, SPATA17, GPATCH2, CCDC144A, LSG1, SUPV3L1, POLDIP3, ATG101, SUGCT, MPLKIP, ZMAT5,
UQCR10, NKAP, RPL38, PRMT1, DDX18, COMMD6, MTBP, MRPL13, ZNF300, RTTN, EIF3E, PAFAH2, CCDC59, TMEM208, TIA1, FBXL9P, VCPIP1, C8orf44-SGK3, TSFM, WRAP53, TP53, HSPA6, C19orf53, GALK2, COPS2,
LARS1, TARDBP, POLR3E, DCT, POLG, WDR83OS, WDR83, SMC3, BZW2, ANKMY2, POLR3F, DZANK1, PIH1D2, NKAPD1, EIF2D, ZRANB2, SEC22B, RPS26, RBM28, B4GAT1, BNIP1, ZNF165, MED16, TCP11L2, NUDCD1,
MTRNR2L6, UFSP2, TRMT1, NME1-NME2, NME1, BOD1, SMG8, SFSWAP, WDR70, PLEKHG2, EIF3B, BCL6B, RFX2, NR1H3, ACP2, IFRD2, FAM156A, STRIP1, NDUFAF1, INKA2, DDX20, ZDHHC5, CFAP418, TRMO, PIK3R3,
MOCS3, DPM1, UFD1, INO80B, CDC45, PFDN4, LTA4H, FRAT1, PEMT, MED23, BCL6, FAM53C, CDC25C, ATP5MC2, PPP5D1P, CALM3, VPS52, RPS18, HEXA, SLC35E2A, UTP3, TSR3, GNPTG, VPS50, HEPACAM2,
SRI, UQCC4, TIGD5, HDAC2, EEF1D, RPTOR, MRPS11, MRPL46, DNAJB4, SACM1L, MRPL42, GSTA4, BCAR3, TIMM21, SNX12, PPWD1, OXR1, H4C3, FBXO15, CENPK, ALOXE3, ZBTB45, WASF2, RPS6KB2, PES1,
UCHL3, MRPL44, NXT2, BANP, GPATCH3, TIMM22, DNAAF3, WASHC2C, BTRC, MYL12A, DDX23, NDUFB3, HYCC2, PEX3, OGA, ITFG2, ADAT2, RHBDD3, EWSR1, RPS29, EIF1AD, BANF1, STX16, MITD1, CDCA7L,
TRIP4, SLC39A3, ITGB3BP, EFCAB7, HARBI1, ATG13, AAAS, IFTAP, CDON, RAB11A, NOCT, PRMT5, INTS12, GSTCD, DHX33, ZBTB4, POLR2A, NUP205, GNB2, COMTD1, MTRNR2L1, NMT1, DCAKD, ALDH4A1, EIF2S1,
ATP6V1D, TAF7, MED24, H4C8, ANKRD36B, METTL26, ZNF225, UBQLN4, LAMTOR2, ZC3HC1, TBL3, SSR3, SREK1IP1, MRPL24, H4C12, CWC27, WDR36, RPL19, MRPL48, TTC33, RAB29, ZZZ3, WDR46, PFDN6, POLR2J3,
WDPCP, TMEM260, MDH1, KDM5C, IQCH, AAGAB, TOMM6, SMG5, KRR1, GOLGA3, DDX47, SENP1, RPL37, PFKM, GTF2B, TMEM170A, WASF1, TUT1, CDC40, SUGP1, RPL27, MAU2, FAAP20, YY1AP1, SNX16,
NCOA7, DAP3, BLOC1S1, UTP18, MBTD1, NUF2, NDUFB1, CPSF2, MRPS14, GTF2H4, PIGL, NOC4L, LAMP1, DDX51, RBM42, ZNF576, IRGQ, KBTBD6, SEC11C, GPR108, UNK, FAM162A, MIX23, ATF7-NPFF, ATF7,
TMEM101, MKRN3, DGAT2, AP1G1, TYW3, CRYZ, ING3, TYW1B, RPS14, FOS, LRIG2, LARS2, TMEM115, SELENOF, HS2ST1, TATDN3, NSL1, KAT5, FBXL19, ZNF335, NSA2, GFM2, WASHC2A, SLC35B1, SHF,
FAM227A, CBY1, HYAL2, HEXIM2, RNF7, PAXBP1, RAB30, VIPAS39, CNOT4, C19orf25, AHSA1, TNPO3, ELOC, COIL, KDM5A, CCDC77, WDR74, ZFAND3, CCDC86, USP15, RTEL1, AQR, TMTC3, COPS4, CEP290,
RPS20, CCDC174, HEXIM1, DHX16, NDUFA2, IK, DMAC2, ORMDL3, TSEN54, PHF12, FAF1, CASKIN2, TSNAXIP1, SCNM1, RARS1, RANBP10, LYSMD1, ARL1, NOP16, HIGD2A, NUP107, USP30, SRCIN1, BUB3, SSNA1,
PPRC1, HOXA5, CRTC2, ANAPC2, RPL32, CNOT6, SUDS3, MICOS13, HSD11B1L, WNK1, RPS7, CDK16, ZNF839, ZNF268, UIMC1, DTWD2, C12orf57, ZNF830, H4C5, CCT6B, ZCCHC4, PDE12, HMGN4, ADO, KLHL20,
CENPN, CCDC107, GRIPAP1, CLPTM1, MRPL3, INTS5, EMC4, ELP5, CTDNEP1, AARS2, ZWILCH, RPL4, PSMD3, MBTPS2, MRPS7, GGA3, CEP128, ICE1, QTRT2, NAT10, CCDC191, VMAC, NDUFA11, GOSR1, B9D1,
GTF3C5, PARK7, MTF2, SIRT5, BOLA1, SUCO, CCAR2, TM9SF4, STAT3, PRPF18, INTS9, HMBOX1, RPIA, RPL26, ROBO1, CIAO3, UQCC6, IPO11, TMEM242, POMZP3, TBL1X, COPS7A, CALCOCO1, RPL26L1, WDR24,
PNMA6E, CDKL3, PRRG2, NOSIP, AP2M1, NECTIN2, C15orf40, ADPRHL1, HIKESHI, COMMD2, SELENOT, SASH1, RBL1, SLC33A1, ADPRS, TEFM, SELENOH, ANKRD36, STEEP1, TAF15, TACO1, IFT52, H4C15, H4C14, DSTYK,
PIH1D1, LASP1, ASH1L, HSP90AB1, HOXC5, NOL12, MTIF2, AHCY, WBP11, SEC14L1, CD164, C12orf60, ULK4, NUP54, MRPL1, FCHSD2, TMEM141, RPL35A, PPP5C, MAGOHB, DRC9, GFM1, C1RL, SYMPK, FOXA3,
COX7C, ATG4C, TMBIM6, PDE4A, MRPL45, SH3GLB1, SLC27A4, SKP2, LMBRD2, ATP8A1, ZNF326, UBE2I, STK35, PKNOX1, MYL12B, MRPS22, DNAJC11, ZNF317, POMK, MTO1, FBXO33, UBR2, TMEM69, HDAC6, SMARCC2,
MRM3, GLOD4, DHRS13, WDR11, PTGS2, INTS7, DTL, RBIS, PSMD6, PREPL, CAMKMT, PSMD9, HPD, ANAPC5, ZNF230, ZW10, POLR2J, MLST8, DMAP1, COMMD9, RWDD1, PRKDC, MRPS23, MCM4, DUS2,
DDX28, S100A13, MRPS31, TSLIG3B, CHTOP, CACNB3, TRMT61B, SMC4, NR1H2, MMGT1, LSM5, IFT80, CCDC90B, C6orf89, JRK, SOX6, RPGRIP1L, PHB2, FTO, C11orf58, AURKAIP1, ZNF79, TSSC4, RRP15, PUS10,
PEX13, HM13, H2BC4, H2AC6, FBXO34, CACYBP, OCRL, MAPKAPK5, GLIPR1L2, COMMD1, CCT4, KDM3B, CCDC146, DNAJA3, CNPY2, WARS2, PSMD1, FBXO31, C19orf48P, TARS1, FKBP3, RC3H2, YARS2, UTP11, SCAF8,
MYNN, FBXO48, C12orf43, APLF, ZNF25, ZNF106, PSMB5, TIMM9, MRPL54, KIAA0586, CEP162, BROX, APBA3, AIDA, PNO1, DRG2, CSNK2A1, C21orf91, SRSF11, LRRC40, FAM185A, ZC3H6, TM2D1, PHB1, MAOA,
GBA1, CIC, ZNF260, TMEM109, MAN2C1, SNRPD1, RPL29, MRPS30, EPHB3, CHMP3, ATP5MC3, UBA1, PGM2L1, NUP214, HSPE1-MOB4, HSPE1, HSPD1, RNF121, LSM11, LOC100133315, IPO4, SPRTN, INTS2, EXOC8, EHMT2,
C2, ZNF143, SELENOW, FCSK, TPBG, ZBTB40, VPS33A, TRIM23, TRAPPC13, TNFAIP1, SHLD3, IFT20, GABARAP, C1orf174, BABAM1, ZNF76, TMEM267, SLMAP, PHRF1, SCYL3, PDCD6, NRAS, STX18, SASS6, METTL1,
HES1, EEF1AKMT3, AP5B1, ZSCAN22, REXO1, LUC7L, BCAS3, ANXA1, WDR38, TAF1C, LIN37, FAIM, DYNC2I2, DDX41, RHOF, PRCP, KXD1, DDIAS, C1QBP, AIRIM, BMS1, ANKRD13C, TK1, SUCLG1, SCAND1,
RPL24, PPIL4, IBA57, EPC1, BRPF1, MED25, UBE2B, PIGC, CCDC12, BAG6, EIF2S3, SLC14A2, LPCAT4, HSPH1, TOR1A, SAP30BP, RPL22L1, RECQL5, HAGH, FAHD1, TDRD7, STYXL1, SPR, RPLP0, ALKBH3,
ZNF2, TMEM52B, PTCD3, POLR1A, RIMOC1, ABHD16A, NHLRC2, GABPB2, FBXO4, DCLRE1A, CWF19L1, AP3M1, ADK, WDR5, RPF2, KMT2A, ASAH1, FRA10AC1, ZNF444, SNRPC, ZNF473, ZNF189, VRK3, SETD1A, MRPL55,
MRPL50, FDXR, CIAO2A, SMN2, SMN1, RANBP2, NDUFB5, MRPL47, MED4, HOOK2, FRAT2, FASTKD2, TRIAP1, OXNAD1, KIF3B, GLRA1, DPH3, ZKSCAN4, VPS36, TOR1AIP1, PPM1L, ZNF221, NR3C1, NOB1, NHS,
BCL9, USP54, PIGK, MTA3, MAP3K7, ATP5PO, APTX, TOMM40, SNRPD3, MARS1, GUCD1, CCT8, ARHGAP9, POR, POLR1H, MRPS24, CCDC97, IFT56, STAG1, COL1A1, TPM1, KCNAB2, DNASE2, TSPAN4, TRAPPC3,
POLR2L, PAXIP1, FAM133B, UBQLN1, TOMM40L, RETSAT, PYGO2, PPAN-P2RY11, PPAN, LOC101928120, AP4E1, PSMB7, COX16, TTC5, DCP1A, ROM1, PRAME, PPP1R21, FOSB, EML3, CREBL2, ZYX, H3C1, CSTPP1, AFF1,
TBCK, SIRT6, ANKRD24, AIMP1, XKR7, DNMT1, HTR5A, COASY, XKR9, TXNDC9, SLC16A13, NDUFS4, MRPS35, MRPS15, LACTB2, EIF5B, CDKAL1, ANGEL1, WDR18, TAF8, SLTM, PCNX3, MARCHF8, MAP3K11, EIF3C,
TIMM17B, RPS27A, PTCD2, PQBP1, NUP155, MRPS27, CLHC1, SS18, SLC25A53, RAB28, INPP5B, CYB5R4, ZNF554, FBXW4, XPC, TBC1D17, MORF4L1, LSM3, AKT1S1, SNAPC5, RNF103-CHMP3, RMND5A, PMPCB, MAPK14, LPIN3,
ZNF219, OGFOD2, KMT2B, COPS5, PEX39, ZFP91, SPOCD1, PNN, NEMF, MRPL16, GNAL, CNIH4, CHMP4B, CCDC80, ZMYM6, RPL5, RBM19, OMA1, FARSB, EID2B, DAB1, CLTC, BDH2, WHR1, PHF5A,
NRTN, NDST2, DXO, CNOT10, BRF2, ACO2, TBX6, TAF6, STIM1, SCAMP4, RIC8B, CNPY4, ADAT3, ZBED5, SLITRK5, RBX1, PNPLA6, NUTM1, NOP10, MLLT1, MED6, HINT3, GTPBP3, ZNRF1, TOR2A,
SLC60A2, LRRC37A3, KMT2D, ZNF668, ZNF646, UBE2Q1, NCLN, MED13, ZNG1E, RSAD1, PRR3, PRDX2, GNL1, CTNND1, BPTF, SLC45A4, NECAP2, EIF1B, CDK5RAP3, TNPO2, SUFU, STXBP3, RRS1, CCNB3, BTN2A1
